Organism: Homo sapiens
Source: Gene Ontology annotations
Aspect: biological process
Evidence codes: IBA biological aspect of ancestor; IDA direct assay; IEA electronic annotation; IMP mutant phenotype; ISS sequence or structural similarity

Genes annotated directly (7):
- GAS6 (growth arrest specific 6): involved in, IDA PMID:19657094
- CCR7 (C-C motif chemokine receptor 7): involved in, ISS; IEA
- CCR6 (C-C motif chemokine receptor 6): involved in, IBA
- CALR (calreticulin): involved in, IMP PMID:16140380
- LGALS9 (galectin 9): involved in, IMP (has input CCL21; happens during cellular response to virus; has input CCL19; happens during cellular response to virus) PMID:25754930
- C1QBP (complement C1q binding protein): involved in, IMP PMID:16140380
- IL12A (interleukin 12A): involved in, IMP (has input CCL21; happens during cellular response to virus; has input CCL19; happens during cellular response to virus) PMID:25754930

Further genes annotated to more specific terms (2):
CCL21, SPI1

GO term: positive regulation of dendritic cell chemotaxis
Any process that activates or increases the frequency, rate or extent of dendritic cell chemotaxis.
Identifier: GO:2000510
Parent terms: is a positive regulation of leukocyte chemotaxis; is a positive regulation of mononuclear cell migration; is a regulation of dendritic cell chemotaxis
Regulates: positively regulates dendritic cell chemotaxis
Child terms with annotated genes: positive regulation of myeloid dendritic cell chemotaxis (2)
